microRNA set: positive chemotaxis (GO:0050918)
Species: Homo sapiens
Database: miEAA, GO Annotations indirect mature

microRNAs (319):
hsa-miR-5694, hsa-miR-495-3p, hsa-miR-373-5p, hsa-miR-302c-3p, hsa-miR-373-3p, hsa-miR-16-5p, hsa-miR-29a-3p, hsa-miR-101-3p, hsa-miR-199a-5p, hsa-miR-128-3p, hsa-miR-198, hsa-miR-6510-5p, hsa-miR-185-5p, hsa-miR-6736-5p, hsa-miR-142-3p, hsa-miR-106b-5p, hsa-miR-95-5p, hsa-miR-670-5p, hsa-miR-4308, hsa-miR-597-5p, hsa-miR-4727-5p, hsa-miR-193b-3p, hsa-miR-147a, hsa-miR-34c-5p, hsa-miR-5093,
hsa-miR-190a-3p, hsa-miR-372-3p, hsa-miR-1283, hsa-miR-200c-3p, hsa-miR-3646, hsa-miR-3156-5p, hsa-miR-186-3p, hsa-miR-374a-5p, hsa-miR-423-3p, hsa-miR-410-3p, hsa-miR-6791-5p, hsa-miR-27b-3p, hsa-miR-6516-3p, hsa-miR-3160-3p, hsa-miR-646, hsa-miR-4762-5p, hsa-miR-5088-3p, hsa-miR-21-5p, hsa-miR-222-3p, hsa-miR-34a-5p, hsa-miR-140-5p, hsa-miR-508-5p, hsa-miR-4701-3p, hsa-miR-190a-5p, hsa-miR-516a-3p,
hsa-miR-28-5p, hsa-miR-1252-3p, hsa-miR-548c-3p, hsa-miR-511-3p, hsa-miR-567, hsa-miR-205-5p, hsa-miR-5692a, hsa-miR-511-5p, hsa-miR-125a-3p, hsa-miR-216b-5p, hsa-miR-504-5p, hsa-miR-6826-5p, hsa-miR-328-3p, hsa-miR-195-5p, hsa-miR-4266, hsa-miR-891a-3p, hsa-miR-130a-3p, hsa-miR-4719, hsa-miR-4497, hsa-miR-7705, hsa-miR-5682, hsa-miR-6873-5p, hsa-miR-124-3p, hsa-miR-6722-3p, hsa-miR-764,
hsa-miR-4705, hsa-miR-520d-3p, hsa-miR-4265, hsa-miR-8485, hsa-miR-26a-5p, hsa-miR-20b-5p, hsa-miR-155-5p, hsa-miR-6875-5p, hsa-miR-2681-3p, hsa-miR-548au-3p, hsa-miR-520b-3p, hsa-miR-32-5p, hsa-miR-362-3p, hsa-miR-150-5p, hsa-miR-27a-3p, hsa-miR-5692c, hsa-miR-17-5p, hsa-miR-221-3p, hsa-miR-424-3p, hsa-miR-24-3p, hsa-miR-6836-5p, hsa-miR-200b-3p, hsa-miR-152-3p, hsa-miR-133b, hsa-miR-4296,
hsa-miR-3934-5p, hsa-miR-98-5p, hsa-miR-1248, hsa-miR-190b-5p, hsa-miR-34b-3p, hsa-miR-5011-5p, hsa-miR-6870-3p, hsa-miR-376a-2-5p, hsa-miR-93-3p, hsa-miR-93-5p, hsa-miR-125a-5p, hsa-miR-520g-3p, hsa-miR-3688-3p, hsa-miR-320a-3p, hsa-miR-7162-5p, hsa-miR-4263, hsa-miR-4487, hsa-miR-6787-3p, hsa-miR-5699-3p, hsa-miR-6721-5p, hsa-miR-640, hsa-miR-92a-3p, hsa-miR-4421, hsa-miR-144-3p, hsa-miR-1-3p,
hsa-miR-7-2-3p, hsa-miR-29c-3p, hsa-miR-145-5p, hsa-miR-369-3p, hsa-miR-371a-5p, hsa-miR-6754-5p, hsa-miR-371b-5p, hsa-miR-148a-3p, hsa-miR-568, hsa-miR-490-5p, hsa-miR-802, hsa-miR-4735-5p, hsa-miR-203a-3p, hsa-miR-5007-5p, hsa-miR-378a-3p, hsa-miR-383-5p, hsa-miR-137-3p, hsa-miR-425-5p, hsa-miR-7106-3p, hsa-miR-603, hsa-miR-520c-3p, hsa-miR-92b-3p, hsa-miR-7152-3p, hsa-miR-4322, hsa-miR-5692b,
hsa-miR-218-5p, hsa-miR-766-3p, hsa-miR-520h, hsa-miR-126-3p, hsa-miR-31-5p, hsa-miR-6748-5p, hsa-miR-363-5p, hsa-miR-1257, hsa-miR-607, hsa-miR-615-3p, hsa-miR-3662, hsa-miR-15b-5p, hsa-miR-6756-5p, hsa-miR-122b-5p, hsa-miR-20a-5p, hsa-miR-29b-3p, hsa-miR-6511b-5p, hsa-miR-1-5p, hsa-miR-8077, hsa-miR-23b-3p, hsa-miR-4270, hsa-miR-4709-3p, hsa-miR-6759-5p, hsa-miR-16-1-3p, hsa-miR-6838-5p,
hsa-miR-5193, hsa-miR-361-5p, hsa-miR-520e-3p, hsa-miR-5688, hsa-miR-126-5p, hsa-miR-497-5p, hsa-miR-141-5p, hsa-miR-15a-5p, hsa-miR-3158-3p, hsa-miR-708-5p, hsa-miR-592, hsa-miR-409-3p, hsa-miR-7-1-3p, hsa-miR-376a-5p, hsa-miR-4524a-5p, hsa-miR-6778-3p, hsa-miR-449c-5p, hsa-miR-296-3p, hsa-miR-3924, hsa-miR-3941, hsa-miR-3185, hsa-miR-429, hsa-miR-1303, hsa-miR-6132, hsa-miR-6811-5p,
hsa-miR-6769a-5p, hsa-miR-562, hsa-miR-4506, hsa-miR-6790-3p, hsa-miR-502-5p, hsa-miR-4292, hsa-miR-340-5p, hsa-miR-205-3p, hsa-miR-107, hsa-miR-4441, hsa-miR-6769b-5p, hsa-miR-505-3p, hsa-miR-338-5p, hsa-miR-449a, hsa-miR-6748-3p, hsa-miR-330-3p, hsa-miR-378a-5p, hsa-miR-6841-3p, hsa-miR-449b-5p, hsa-miR-503-5p, hsa-miR-7515, hsa-miR-598-5p, hsa-miR-6744-3p, hsa-miR-9-5p, hsa-miR-206,
hsa-miR-302e, hsa-miR-4695-3p, hsa-miR-329-3p, hsa-miR-3688-5p, hsa-miR-26b-5p, hsa-miR-520a-3p, hsa-miR-4483, hsa-miR-100-3p, hsa-miR-34a-3p, hsa-miR-335-3p, hsa-miR-1304-3p, hsa-miR-6766-5p, hsa-miR-1200, hsa-miR-4427, hsa-miR-2115-5p, hsa-miR-302a-3p, hsa-miR-134-5p, hsa-miR-6768-5p, hsa-miR-302b-3p, hsa-miR-744-5p, hsa-miR-335-5p, hsa-miR-338-3p, hsa-miR-1909-3p, hsa-miR-558, hsa-miR-660-3p,
hsa-miR-424-5p, hsa-miR-1262, hsa-miR-877-3p, hsa-miR-4714-3p, hsa-miR-374b-3p, hsa-miR-6793-5p, hsa-miR-216a-5p, hsa-miR-936, hsa-miR-186-5p, hsa-miR-181a-5p, hsa-miR-516b-3p, hsa-miR-192-3p, hsa-miR-30a-5p, hsa-miR-4757-5p, hsa-miR-545-5p, hsa-miR-3140-5p, hsa-miR-27b-5p, hsa-miR-942-3p, hsa-miR-6878-3p, hsa-miR-4769-3p, hsa-miR-3977, hsa-miR-296-5p, hsa-miR-7152-5p, hsa-miR-6736-3p, hsa-miR-199a-3p,
hsa-miR-6821-3p, hsa-miR-4280, hsa-miR-576-5p, hsa-miR-302d-3p, hsa-miR-6501-3p, hsa-miR-6871-3p, hsa-miR-101-5p, hsa-miR-3149, hsa-miR-6745, hsa-miR-451b, hsa-miR-3139, hsa-miR-2278, hsa-miR-27a-5p, hsa-miR-3671, hsa-miR-1277-5p, hsa-miR-605-5p, hsa-miR-139-5p, hsa-miR-34b-5p, hsa-miR-3074-5p, hsa-miR-4772-3p, hsa-miR-144-5p, hsa-miR-6817-5p, hsa-miR-4789-5p, hsa-miR-4645-3p, hsa-miR-3163,
hsa-miR-106a-5p, hsa-miR-627-3p, hsa-miR-4672, hsa-miR-1915-5p, hsa-miR-3126-5p, hsa-miR-372-5p, hsa-miR-6830-3p, hsa-miR-297, hsa-miR-433-3p, hsa-miR-133a-3p, hsa-miR-1305, hsa-miR-374b-5p, hsa-miR-4524b-5p, hsa-miR-299-3p, hsa-miR-718, hsa-miR-1293, hsa-miR-616-5p, hsa-miR-496, hsa-miR-6890-3p
